Relations of Homo sapiens HCFC1 in curated interaction databases, through Pathway Commons

HCFC1 interacts with ACTL6B (BioGRID) [PMID 33961781]; ADAR (BioGRID) [PMID 32433965]; ADARB1 (BioGRID) [PMID 32433965]; AHCY (IntAct) [PMID 28877994]; AIFM1 (BioGRID) [PMID 35831314]; AK6 (HPRD) [PMID 7597030]; AKAP8 (DIP) [PMID 23995757]; ALDOC (BioGRID) [PMID 26344197]; AR (BioGRID) [PMID 33640491, 35785414]; ARHGAP24 (BioGRID) [PMID 36168627]; ASCL2 (BioGRID) [PMID 12670868]; ASF1A (BioGRID) [PMID 34079125]; ASF1B (BioGRID) [PMID 20133788]; ASH2L (IntAct/DIP/BioGRID/HPRD) [PMID 12670868, 15199122, 20305087, 23508102, 23870121, 23995757 and 4 more]; ASXL1 (IntAct/BioGRID) [PMID 26416890, 27705803, 32669118, 32683582]; ASXL2 (IntAct/BioGRID) [PMID 26416890, 27705803, 32669118]; ASXL3 (BioGRID) [PMID 32669118]; ATG13 (BioGRID) [PMID 35271311]; ATG16L1 (BioGRID) [PMID 30196744]; ATN1 (BioGRID) [PMID 24981860]; BAP1 (IntAct/BioGRID) [PMID 19188440, 19615732, 19815555, 20805357, 21642991, 22683710 and 10 more]; BIRC3 (BioGRID) [PMID 30948266]; BOD1L1 (BioGRID) [PMID 24981860, 35831314]; BPTF (DIP) [PMID 23995757]; BRCA1 (BioGRID) [PMID 26831064].
HCFC1 interacts with BRD4 (BioGRID) [PMID 32416067, 35987950]; BTRC (BioGRID) [PMID 25900982]; BUB3 (BioGRID) [PMID 24981860]; C17orf49 (DIP/BioGRID) [PMID 23995757, 35831314]; C9orf78 (BioGRID) [PMID 35241646]; CALCOCO2 (BioGRID) [PMID 33545068]; CAMK2D (IntAct/BioGRID) [PMID 28514442]; CARS1 (BioGRID) [PMID 35831314]; CBX1 (BioGRID) [PMID 35271311]; CCNF (BioGRID) [PMID 33729478, 36114006]; CDH1 (BioGRID) [PMID 25468996]; CDK2 (BioGRID) [PMID 21319273]; CFTR (IntAct) [PMID 36012204]; CHD8 (BioGRID) [PMID 35831314]; CIC (BioGRID) [PMID 29844126]; CIT (BioGRID) [PMID 31586073]; CLP1 (BioGRID) [PMID 11384994]; CPSF6 (BioGRID) [PMID 35271311]; CREB3 (IntAct/BioGRID/HPRD) [PMID 9271389, 9389645, 9658067, 10629049, 10871379, 15705566 and 5 more]; CREBZF (IntAct/BioGRID/HPRD) [PMID 10871379, 15705566, 18391022, 32296183]; CSNK2A1 (BioGRID) [PMID 35271311]; CSNK2B (BioGRID) [PMID 35271311]; CTBP2 (BioGRID) [PMID 30585266]; CTTN (IntAct) [PMID 28877994]; CUL3 (IntAct/BioGRID) [PMID 21145461, 35563538].
HCFC1 interacts with CXXC1 (IntAct/DIP/BioGRID) [PMID 23870121, 23995757, 24981860, 26496610]; DDAH2 (IntAct/BioGRID) [PMID 26186194, 28514442, 33961781]; DDX6 (BioGRID) [PMID 35831314]; DIDO1 (IntAct/BioGRID) [PMID 24981860, 33961781]; DPY30 (IntAct/DIP/BioGRID) [PMID 22939629, 23995757, 24981860]; DR1 (BioGRID) [PMID 35831314]; DSP (BioGRID) [PMID 35831314]; DYNLT1 (BioGRID) [PMID 26638075]; E2F1 (IntAct/DIP/BioGRID) [PMID 17612494, 20622854]; E2F3 (BioGRID) [PMID 17612494]; E2F4 (BioGRID) [PMID 17612494]; EED (BioGRID) [PMID 24457600]; EEF1A1 (BioGRID) [PMID 35831314]; EEF1D (BioGRID) [PMID 22863883, 26344197]; EEF2 (BioGRID) [PMID 26344197]; EFTUD2 (HPRD) [PMID 12456665]; EGFR (BioGRID) [PMID 18271526]; EGLN3 (BioGRID) [PMID 26972000]; EGR2 (IntAct/BioGRID/HPRD) [PMID 14532282]; ELAVL1 (BioGRID) [PMID 19322201]; EMC9 (BioGRID) [PMID 35271311]; ESR2 (IntAct) [PMID 21182203]; EZH2 (BioGRID) [PMID 27634302]; FANCD2 (BioGRID) [PMID 31180492]; FBXW11 (BioGRID) [PMID 25332235].
HCFC1 interacts with FHL2 (IntAct/DIP) [PMID 16624878]; FHL3 (IntAct/DIP) [PMID 16624878]; FKBP5 (BioGRID) [PMID 35271311]; FOXK1 (BioGRID) [PMID 25451922]; FOXK2 (IntAct/BioGRID) [PMID 24748658, 25451922, 25609649]; FOXN2 (IntAct/BioGRID) [PMID 25609649]; FOXO3 (IntAct) [PMID 21909281]; FOXRED1 (IntAct/BioGRID) [PMID 28514442, 33961781]; GABPA (IntAct/BioGRID/HPRD) [PMID 10675337]; GABPB1 (IntAct/HPRD) [PMID 10675337]; GAPDH (BioGRID) [PMID 35831314]; GART (BioGRID) [PMID 35831314]; GRWD1 (BioGRID) [PMID 29991511]; H2AC4 (IntAct/BioGRID) [PMID 30021884]; H2AC8 (IntAct/BioGRID) [PMID 30021884]; H2AX (BioGRID) [PMID 28242625]; H2AZ1 (BioGRID) [PMID 28242625, 35271311]; H2BC21 (BioGRID) [PMID 35271311]; H3-3A (BioGRID) [PMID 36089195]; H3-3B (BioGRID) [PMID 36089195]; H4C1 (BioGRID) [PMID 30804502]; H4C11 (BioGRID) [PMID 30804502]; H4C12 (BioGRID) [PMID 30804502]; H4C13 (BioGRID) [PMID 30804502]; H4C14 (BioGRID) [PMID 30804502].
HCFC1 interacts with H4C15 (BioGRID) [PMID 30804502]; H4C16 (BioGRID) [PMID 30804502]; H4C2 (BioGRID) [PMID 30804502]; H4C3 (BioGRID) [PMID 30804502]; H4C4 (BioGRID) [PMID 30804502]; H4C5 (BioGRID) [PMID 30804502]; H4C6 (BioGRID) [PMID 30804502]; H4C8 (BioGRID) [PMID 30804502]; H4C9 (BioGRID) [PMID 30804502]; HCFC1R1 (IntAct/BioGRID/HPRD) [PMID 12235138, 28514442, 33961781]; HCFC2 (IntAct/BioGRID) [PMID 15199122, 24981860, 28514442, 33961781]; HDAC1 (IntAct/BioGRID/HPRD) [PMID 12670868, 35831314]; HDAC2 (IntAct/BioGRID/HPRD) [PMID 12670868, 35831314]; HDAC5 (BioGRID) [PMID 21081666]; HEXIM1 (BioGRID/HPRD) [PMID 12670868, 15199122, 29845934]; HIF1A (BioGRID) [PMID 27320910]; HMGA1 (BioGRID) [PMID 35271311]; HMGXB4 (DIP) [PMID 23995757]; HNRNPDL (BioGRID) [PMID 35831314]; HNRNPF (DIP) [PMID 23995757]; HNRNPH1 (BioGRID) [PMID 35831314]; HNRNPM (BioGRID) [PMID 35831314]; HSP90AA1 (BioGRID/HPRD) [PMID 12670868, 35831314]; HSP90AB1 (BioGRID) [PMID 35831314]; HSPA1A (BioGRID/HPRD) [PMID 12670868, 32687490].
HCFC1 interacts with HSPA1B (BioGRID/HPRD) [PMID 12670868, 32687490]; HSPA4 (BioGRID) [PMID 12670868, 35831314]; HSPA5 (BioGRID) [PMID 35831314]; HSPA7 (BioGRID) [PMID 32687490]; HSPA8 (BioGRID/HPRD) [PMID 12670868, 27684187, 35831314]; HSPA9 (BioGRID) [PMID 35831314]; IRF1 (BioGRID) [PMID 21903422]; IRF2 (IntAct/BioGRID) [PMID 21903422, 30833792]; JUN (IntAct/HPRD) [PMID 1448082, 25609649]; KANSL1 (BioGRID) [PMID 24981860]; KANSL2 (BioGRID) [PMID 24981860]; KANSL3 (BioGRID) [PMID 24981860, 33961781]; KAT14 (BioGRID) [PMID 24981860]; KAT6A (BioGRID) [PMID 26416890, 27705803, 32669118]; KAT8 (IntAct/BioGRID) [PMID 16227571, 20479123, 24981860, 35831314]; KBTBD4 (BioGRID) [PMID 33417871]; KCNK3 (IntAct) [PMID 36012204]; KDM6A (BioGRID) [PMID 24981860]; KHSRP (DIP) [PMID 23995757]; KLF5 (BioGRID) [PMID 26419610]; KMT2A (IntAct/BioGRID/HPRD) [PMID 15199122, 23870121, 24981860]; KMT2B (IntAct/DIP/BioGRID) [PMID 23995757, 24981860]; KMT2C (BioGRID) [PMID 24981860]; KMT2D (BioGRID) [PMID 24981860]; KMT2E (BioGRID) [PMID 26678539].
HCFC1 interacts with LMNA (BioGRID) [PMID 22412018]; LRRK2 (IntAct) [PMID 31046837]; MAP1B (DIP) [PMID 23995757]; MAP3K7 (BioGRID) [PMID 22939629, 35831314]; MAX (BioGRID) [PMID 35831314]; MBD5 (BioGRID) [PMID 36180891]; MBD6 (BioGRID) [PMID 36180891]; MBIP (BioGRID) [PMID 24981860]; MCRS1 (BioGRID) [PMID 24981860]; MECOM (BioGRID) [PMID 23858473]; MED19 (IntAct) [PMID 15175163]; MED25 (HPRD) [PMID 14983011]; MEN1 (DIP/BioGRID/HPRD) [PMID 15199122, 23508102, 23995757, 24981860, 35831314]; MGA (BioGRID) [PMID 35831314]; MKI67 (IntAct/BioGRID) [PMID 26949251]; MOB3C (BioGRID) [PMID 37536630]; MPHOSPH8 (IntAct/BioGRID) [PMID 26496610]; MTA2 (DIP) [PMID 23995757]; MYC (IntAct/BioGRID) [PMID 30415952, 31767764, 35013218, 35140242, 36424410, 36708875]; MYCN (BioGRID) [PMID 35013218]; MYO6 (BioGRID) [PMID 35831314]; NAA40 (BioGRID) [PMID 33916271]; NAPA (IntAct) [PMID 28877994]; NAPG (IntAct) [PMID 28877994]; NCAPH (BioGRID) [PMID 35271311].
HCFC1 interacts with NCOA6 (IntAct/BioGRID) [PMID 23870121, 24981860]; NCOR1 (BioGRID) [PMID 30463901]; NEK4 (IntAct/BioGRID) [PMID 25798074]; NFE2L1 (IntAct/BioGRID) [PMID 20211142, 29941490]; NFE2L3 (IntAct/BioGRID) [PMID 28514442, 33961781]; NOTCH1 (IntAct/BioGRID) [PMID 23022380]; NR2C1 (BioGRID) [PMID 21670149]; NR2C2 (BioGRID) [PMID 30463901]; NRAS (BioGRID) [PMID 35831314]; NTRK1 (BioGRID) [PMID 25921289]; NUDCD3 (IntAct/BioGRID) [PMID 25036637]; NUP43 (BioGRID) [PMID 26912792]; NYAP1 (IntAct/BioGRID) [PMID 30021884]; OGT (IntAct/BioGRID/HPRD) [PMID 12670868, 20200153, 21285374, 21295698, 22939629, 27705803 and 2 more]; PAXIP1 (BioGRID) [PMID 24981860]; PDCD2 (BioGRID/HPRD) [PMID 12149646]; PELP1 (BioGRID) [PMID 35831314]; PHF20 (BioGRID) [PMID 24981860]; PHF20L1 (BioGRID) [PMID 24981860]; PHF8 (IntAct/DIP/BioGRID) [PMID 20622854]; PHGDH (IntAct) [PMID 28877994]; PHLPP1 (BioGRID) [PMID 33397691]; PIH1D1 (BioGRID) [PMID 28515276]; PLEKHA4 (BioGRID) [PMID 31091453]; PLEKHA7 (IntAct) [PMID 28877994].
HCFC1 interacts with PML (BioGRID) [PMID 34795231]; POLE3 (BioGRID) [PMID 35831314]; POLR2J (BioGRID) [PMID 17643375]; POU2F1 (IntAct/BioGRID) [PMID 8454622, 9889203, 10629049]; PPARGC1A (BioGRID/HPRD) [PMID 11733490]; PPARGC1B (IntAct) [PMID 20211142]; PPIA (BioGRID) [PMID 31536960]; PPP1CA (BioGRID) [PMID 10637318, 22939629]; PPP1CB (BioGRID) [PMID 22939629]; PPP1CC (HPRD) [PMID 10637318]; PPP2R2B (IntAct) [PMID 19156129]; PRKN (BioGRID) [PMID 35256949, 35987950]; PRPF3 (HPRD) [PMID 12456665]; PRPF31 (BioGRID) [PMID 35831314]; PRPF8 (HPRD) [PMID 11733490]; PRRC2C (BioGRID) [PMID 35831314]; PSIP1 (DIP/BioGRID/HPRD) [PMID 9822615, 23995757, 35831314]; PSMD7 (BioGRID) [PMID 26344197]; QRICH2 (DIP) [PMID 23995757]; RAF1 (BioGRID) [PMID 36244648]; RAN (BioGRID) [PMID 35831314]; RBBP4 (IntAct/DIP/BioGRID/HPRD) [PMID 12670868, 23995757, 35831314]; RBBP5 (DIP/BioGRID/HPRD) [PMID 15199122, 20305087, 22939629, 23508102, 23995757, 24981860 and 3 more]; RBBP7 (IntAct/BioGRID/HPRD) [PMID 12670868, 35831314]; RECQL4 (BioGRID) [PMID 29229926].
HCFC1 interacts with RERE (BioGRID) [PMID 24981860]; RNF4 (BioGRID) [PMID 29180619]; RPA1 (BioGRID) [PMID 24332808]; RPA2 (BioGRID) [PMID 24332808]; RPA3 (BioGRID) [PMID 24332808]; RPN1 (IntAct) [PMID 28877994]; RPRD1B (IntAct) [PMID 28877994]; RPSA (IntAct) [PMID 28877994]; RRBP1 (IntAct/BioGRID) [PMID 28877994, 35831314]; RRM1 (IntAct) [PMID 28486698]; RSPRY1 (IntAct) [PMID 28877994]; RUVBL1 (BioGRID) [PMID 35831314]; RUVBL2 (BioGRID) [PMID 35831314]; SAFB (IntAct) [PMID 28877994]; SAP30 (BioGRID/HPRD) [PMID 12670868, 35831314]; SATB2 (DIP) [PMID 23995757]; SDC4 (IntAct) [PMID 28877994]; SEC13 (IntAct) [PMID 28877994]; SEC23A (IntAct) [PMID 28877994]; SEC23B (IntAct) [PMID 28877994]; SEC24C (IntAct) [PMID 28877994]; SEH1L (IntAct) [PMID 28877994]; SEMA7A (IntAct) [PMID 28877994]; SENP5 (BioGRID) [PMID 33961781]; SEPHS1 (IntAct) [PMID 28877994].
HCFC1 interacts with SEPTIN2 (IntAct) [PMID 28877994]; SEPTIN7 (IntAct) [PMID 28877994]; SERPINH1 (IntAct) [PMID 28877994]; SET (IntAct) [PMID 28877994]; SETD1A (IntAct/DIP/BioGRID/HPRD) [PMID 12670868, 17998332, 20622854, 24981860, 27563068, 28877994 and 2 more]; SETD1B (BioGRID) [PMID 24981860]; SETD7 (HPRD) [PMID 12670868]; SF1 (IntAct) [PMID 28877994]; SFPQ (IntAct) [PMID 28877994]; SGF29 (IntAct) [PMID 28877994]; SGTA (IntAct/BioGRID) [PMID 28877994, 35543156]; SH3GL1 (IntAct) [PMID 28877994]; SH3KBP1 (IntAct) [PMID 28877994]; SHKBP1 (IntAct) [PMID 28877994]; SIAH1 (BioGRID) [PMID 32479599]; SIN3A (IntAct/BioGRID/HPRD) [PMID 12670868, 15199122, 20126307, 35831314]; SIN3B (IntAct/BioGRID/HPRD) [PMID 12670868]; SIPA1L3 (IntAct) [PMID 28877994]; SIRT1 (IntAct) [PMID 21909281]; SIRT7 (BioGRID) [PMID 22586326]; SLBP (IntAct) [PMID 28877994]; SLX4 (IntAct/BioGRID) [PMID 19596235, 37071664]; SMAD1 (BioGRID) [PMID 27703004]; SMAD2 (BioGRID) [PMID 27703004]; SMARCA1 (DIP) [PMID 23995757].
HCFC1 interacts with SMARCA5 (DIP) [PMID 23995757]; SMN1 (IntAct) [PMID 28877994]; SMN2 (IntAct) [PMID 28877994]; SMTN (IntAct) [PMID 28877994]; SNCA (BioGRID) [PMID 36634849]; SNRNP70 (IntAct/HPRD) [PMID 12456665, 28877994]; SNRPA (BioGRID) [PMID 35271311]; SNRPB (BioGRID) [PMID 12456665]; SNRPC (BioGRID) [PMID 35271311]; SNRPN (BioGRID/HPRD) [PMID 12456665]; SNW1 (IntAct) [PMID 28877994]; SNX9 (IntAct) [PMID 28877994]; SORBS1 (IntAct) [PMID 28877994]; SORBS2 (IntAct) [PMID 28877994]; SP1 (IntAct/BioGRID/HPRD) [PMID 10976766, 12670868, 35831314]; SPINT1 (IntAct) [PMID 28877994]; SPTAN1 (IntAct) [PMID 28877994]; SPTBN1 (IntAct) [PMID 28877994]; SQSTM1 (IntAct) [PMID 28877994]; SRC (IntAct) [PMID 28877994]; SRRM2 (IntAct) [PMID 28877994]; SRRT (IntAct) [PMID 28877994]; SSR1 (IntAct) [PMID 28877994]; SSRP1 (BioGRID) [PMID 35271311]; STOML2 (IntAct) [PMID 28877994].
HCFC1 interacts with STON2 (IntAct) [PMID 28877994]; SUDS3 (IntAct/BioGRID) [PMID 12670868, 35831314]; SUMO2 (BioGRID) [PMID 32786267]; SUZ12 (BioGRID) [PMID 27634302]; SWSAP1 (IntAct) [PMID 31665741]; TAF15 (BioGRID) [PMID 35831314]; TAF4 (BioGRID) [PMID 35831314]; TAF6 (BioGRID) [PMID 35831314]; TAF7 (BioGRID) [PMID 35831314]; TAF9 (HPRD) [PMID 7597030]; TAGLN (IntAct) [PMID 32774160]; TBX5 (BioGRID) [PMID 35182466]; TCTE1 (IntAct) [PMID 26638075]; TERF2IP (BioGRID) [PMID 34079125]; TET2 (IntAct) [PMID 23353889]; TET3 (IntAct) [PMID 23353889]; THAP1 (IntAct/BioGRID) [PMID 20200153, 28486698]; THAP11 (IntAct/BioGRID/HPRD) [PMID 18585351, 22371484, 26186194, 28514442, 33961781]; THAP2 (IntAct/BioGRID) [PMID 26186194, 28514442, 33961781]; THAP3 (BioGRID) [PMID 20200153, 33961781]; THAP6 (BioGRID) [PMID 33961781]; THAP7 (IntAct/BioGRID) [PMID 20211142]; TIPARP (BioGRID) [PMID 35439318]; TNPO3 (BioGRID) [PMID 35271311]; TOP1 (BioGRID) [PMID 35271311].
HCFC1 interacts with TOP3B (BioGRID) [PMID 35748872]; TOR1A (IntAct) [PMID 28486698]; TP53 (BioGRID) [PMID 32807901, 34795231]; TRIM14 (BioGRID) [PMID 29053956]; TRIM28 (BioGRID) [PMID 26344197, 29955894]; TRIM67 (BioGRID) [PMID 36215168]; TUFM (BioGRID) [PMID 35831314]; TXNRD1 (BioGRID) [PMID 35831314]; U2AF2 (HPRD) [PMID 12456665]; UBAP2L (BioGRID) [PMID 35831314]; UBE2O (BioGRID) [PMID 34921745]; USF1 (BioGRID) [PMID 17846119, 21653943]; USP53 (IntAct/BioGRID) [PMID 19615732]; VIRMA (BioGRID) [PMID 29507755]; WDR5 (IntAct/DIP/BioGRID) [PMID 12670868, 15199122, 15960975, 20305087, 22939629, 23995757 and 4 more]; WDR77 (DIP) [PMID 23995757]; WDR82 (BioGRID) [PMID 20516061, 24981860, 35831314]; WWP2 (BioGRID) [PMID 31048545]; XRCC6 (BioGRID) [PMID 30585729]; YBX1 (BioGRID) [PMID 35831314]; YEATS2 (BioGRID) [PMID 24981860]; YY1 (IntAct/BioGRID) [PMID 20805357, 35140242]; ZBTB17 (IntAct/BioGRID/HPRD) [PMID 12244100]; ZBTB38 (BioGRID) [PMID 29490077]; ZDHHC5 (IntAct) [PMID 31402609].
HCFC1 interacts with ZNF335 (IntAct/BioGRID) [PMID 19131338]; ZNF462 (DIP) [PMID 23995757]; ZNF597 (BioGRID) [PMID 33961781]; ZNF608 (BioGRID) [PMID 24981860]; ZRANB1 (BioGRID) [PMID 35944360]; ZZZ3 (BioGRID) [PMID 24981860].
HCFC1 is affected by zinc(2+) (IntAct) [PMID 14681455, 22266653, 23508102, 25998713, 26886794, 31804488].
HCFC1 is in a complex with ASH2L (IntAct/CORUM) [PMID 12670868, 14681455, 15199122, 15960975, 22266653, 23508102 and 3 more]; ASXL1 (CORUM) [PMID 29556021]; BOD1 (IntAct/CORUM) [PMID 12670868, 14681455, 22266653, 23508102, 25998713, 26886794 and 1 more]; BOD1L1 (IntAct/CORUM) [PMID 12670868, 14681455, 22266653, 23508102, 25998713, 26886794 and 1 more]; C17orf49 (CORUM) [PMID 15960975]; CHD8 (CORUM) [PMID 15960975]; CXXC1 (IntAct/CORUM) [PMID 12670868, 14681455, 22266653, 23508102, 25998713, 26886794 and 1 more]; DPY30 (IntAct/CORUM) [PMID 12670868, 14681455, 22266653, 23508102, 25998713, 26886794 and 1 more]; E2F6 (CORUM) [PMID 15960975]; HCFC2 (IntAct/CORUM) [PMID 12670868, 14681455, 22266653, 23508102, 25998713, 26886794 and 1 more]; HDAC1 (CORUM) [PMID 12670868]; HDAC2 (CORUM) [PMID 12670868]; HSP90AA1 (CORUM) [PMID 12670868]; HSPA4 (CORUM) [PMID 12670868, 15960975]; HSPA5 (CORUM) [PMID 12670868]; HSPA8 (CORUM) [PMID 12670868]; INO80C (CORUM) [PMID 15960975]; KANSL1 (IntAct/CORUM) [PMID 14681455, 15960975, 20018852, 24244196, 24788516, 25971333]; KANSL2 (IntAct/CORUM) [PMID 14681455, 20018852, 24244196, 24788516, 25971333]; KANSL3 (IntAct/CORUM) [PMID 14681455, 20018852, 24244196, 24788516, 25971333]; KAT8 (IntAct/CORUM) [PMID 14681455, 15960975, 20018852, 24244196, 24788516, 25971333]; KMT2A (IntAct/CORUM) [PMID 14681455, 15199122, 15960975, 23508102, 25998713, 26886794 and 1 more]; KMT2B (IntAct) [PMID 14681455, 22266653, 23508102, 25998713, 26886794, 31804488]; KMT2D (CORUM) [PMID 23508102]; LAS1L (CORUM) [PMID 15960975].
HCFC1 is in a complex with MCRS1 (IntAct/CORUM) [PMID 14681455, 15960975, 20018852, 24244196, 24788516, 25971333]; MEN1 (IntAct/CORUM) [PMID 14681455, 15199122, 22266653, 23508102, 25998713, 26886794 and 1 more]; MGAM (CORUM) [PMID 15960975]; OGT (IntAct/CORUM) [PMID 12670868, 14681455, 20018852, 23508102, 24244196, 24788516 and 2 more]; PELP1 (CORUM) [PMID 15960975]; PHF20 (IntAct/CORUM) [PMID 14681455, 15960975, 20018852, 24244196, 24788516, 25971333]; PRPF31 (CORUM) [PMID 15960975]; PSIP1 (CORUM) [PMID 23508102]; RBBP4 (CORUM) [PMID 12670868]; RBBP5 (IntAct/CORUM) [PMID 12670868, 14681455, 15199122, 15960975, 22266653, 23508102 and 3 more]; RBBP7 (CORUM) [PMID 12670868]; RNF2 (CORUM) [PMID 15960975]; RUVBL1 (CORUM) [PMID 15960975]; SAP30 (CORUM) [PMID 12670868]; SENP3 (CORUM) [PMID 15960975]; SERPIND1 (CORUM) [PMID 15199122]; SETD1A (IntAct/CORUM) [PMID 12670868, 14681455, 22266653, 23508102, 25998713, 26886794 and 1 more]; SETD1B (IntAct/CORUM) [PMID 12670868, 14681455, 22266653, 23508102, 25998713, 26886794 and 1 more]; SIN3A (CORUM) [PMID 12670868]; SIN3B (CORUM) [PMID 12670868]; SP1 (CORUM) [PMID 12670868]; SUDS3 (CORUM) [PMID 12670868]; TAF1 (CORUM) [PMID 15960975]; TAF4 (CORUM) [PMID 15960975]; TAF6 (CORUM) [PMID 15960975].
HCFC1 is in a complex with TAF7 (CORUM) [PMID 15960975]; TAF9 (CORUM) [PMID 15960975]; TEX10 (CORUM) [PMID 15960975]; THAP11 (CORUM) [PMID 22371484, 26416877]; WDR5 (IntAct/CORUM) [PMID 12670868, 14681455, 15199122, 15960975, 20018852, 22266653 and 7 more]; WDR82 (IntAct/CORUM) [PMID 12670868, 14681455, 22266653, 23508102, 25998713, 26886794 and 1 more]; ZNF143 (CORUM) [PMID 26416877].